Gene set: LINC02268
Species: Homo sapiens
Database: Enrichr library lncHUB lncRNA Co-Expression
Set type: genes whose expression correlates most with the named gene across public RNA-seq samples
Resource: https://amp.pharm.mssm.edu/lnchub/

Genes (100):
- AKAIN1 (A-kinase anchor inhibitor 1)
- AMPD2 (adenosine monophosphate deaminase 2)
- APLP1 (amyloid beta precursor like protein 1)
- ATP1A3 (ATPase Na+/K+ transporting subunit alpha 3)
- BEGAIN (brain enriched guanylate kinase associated)
- BEX1 (brain expressed X-linked 1)
- BSCL2 (BSCL2 lipid droplet biogenesis associated, seipin)
- CAMK4 (calcium/calmodulin dependent protein kinase IV)
- CDH18 (cadherin 18)
- CDK5R2 (cyclin dependent kinase 5 regulatory subunit 2)
- CELF3 (CUGBP Elav-like family member 3)
- CELF4 (CUGBP Elav-like family member 4)
- CELF6 (CUGBP Elav-like family member 6)
- CFAP20 (cilia and flagella associated protein 20)
- CHGA (chromogranin A)
- CHGB (chromogranin B)
- CHRNA3 (cholinergic receptor nicotinic alpha 3 subunit)
- CHRNB4 (cholinergic receptor nicotinic beta 4 subunit)
- CPLX2 (complexin 2)
- CYB561 (cytochrome b561)
- DBH (dopamine beta-hydroxylase)
- DDC (dopa decarboxylase)
- DGKK (diacylglycerol kinase kappa)
- DISP2 (dispatched RND transporter family member 2)
- DRD2 (dopamine receptor D2)
- DRGX (dorsal root ganglia homeobox)
- DUSP26 (dual specificity phosphatase 26)
- EGFLAM (EGF like, fibronectin type III and laminin G domains)
- EML5 (EMAP like 5)
- FAIM2 (Fas apoptotic inhibitory molecule 2)
- FAM163A (family with sequence similarity 163 member A)
- FAM163B (family with sequence similarity 163 member B)
- GCH1 (GTP cyclohydrolase 1)
- GNG4 (G protein subunit gamma 4)
- GPR22 (G protein-coupled receptor 22)
- HAND2 (heart and neural crest derivatives expressed 2)
- HNRNPUL2-BSCL2 (HNRNPUL2-BSCL2 readthrough (NMD candidate))
- HTATSF1 (HIV-1 Tat specific factor 1)
- INA (internexin neuronal intermediate filament protein alpha)
- INSM1 (INSM transcriptional repressor 1)
- INSRR (insulin receptor related receptor)
- JPH4 (junctophilin 4)
- KCNG4 (potassium voltage-gated channel modifier subfamily G member 4)
- KCNQ2 (potassium voltage-gated channel subfamily Q member 2)
- L1CAM (L1 cell adhesion molecule)
- MAB21L1 (mab-21 like 1)
- MAB21L2 (mab-21 like 2)
- MAP6 (microtubule associated protein 6)
- MRAP2 (melanocortin 2 receptor accessory protein 2)
- NAP1L5 (nucleosome assembly protein 1 like 5)
- NEUROD4 (neuronal differentiation 4)
- NYAP1 (neuronal tyrosine phosphorylated phosphoinositide-3-kinase adaptor 1)
- OPRM1 (opioid receptor mu 1)
- PAK3 (p21 (RAC1) activated kinase 3)
- PCBP3 (poly(rC) binding protein 3)
- PHOX2A (paired like homeobox 2A)
- PHOX2B (paired like homeobox 2B)
- PKD1 (polycystin 1, transient receptor potential channel interacting)
- PLCD4 (phospholipase C delta 4)
- PRCD (photoreceptor disc component)
- PRLHR (prolactin releasing hormone receptor)
- PTPRN (protein tyrosine phosphatase receptor type N)
- RAB3C (RAB3C, member RAS oncogene family)
- RALYL (RALY RNA binding protein like)
- RGS4 (regulator of G protein signaling 4)
- RIMBP2 (RIMS binding protein 2)
- RIPPLY2 (ripply transcriptional repressor 2)
- RUNDC3A (RUN domain containing 3A)
- SCG2 (secretogranin II)
- SCG5 (secretogranin V)
- SCN3B (sodium voltage-gated channel beta subunit 3)
- SEZ6L2 (seizure related 6 homolog like 2)
- SHF (Src homology 2 domain containing F)
- SLC10A4 (solute carrier family 10 member 4)
- SLC18A1 (solute carrier family 18 member A1)
- SLC18A2 (solute carrier family 18 member A2)
- SLC35D3 (solute carrier family 35 member D3)
- SLC6A2 (solute carrier family 6 member 2)
- SPOCK3 (SPARC (osteonectin), cwcv and kazal like domains proteoglycan 3)
- ST8SIA3 (ST8 alpha-N-acetyl-neuraminide alpha-2,8-sialyltransferase 3)
- STMN2 (stathmin 2)
- SYP (synaptophysin)
- SYT2 (synaptotagmin 2)
- SYT4 (synaptotagmin 4)
- TAGLN3 (transgelin 3)
- TBX20 (T-box transcription factor 20)
- TCEAL7 (transcription elongation factor A like 7)
- TERF2IP (TERF2 interacting protein)
- TH (tyrosine hydroxylase)
- TLX2 (T cell leukemia homeobox 2)
- TMEM130 (transmembrane protein 130)
- TMEM179 (transmembrane protein 179)
- TMOD1 (tropomodulin 1)
- TPBGL (trophoblast glycoprotein like)
- TSTD2 (thiosulfate sulfurtransferase like domain containing 2)
- TTC8 (tetratricopeptide repeat domain 8)
- UCHL1 (ubiquitin C-terminal hydrolase L1)
- UNC5A (unc-5 netrin receptor A)
- UNC80 (unc-80 subunit of NALCN channel complex)
- VWA5B2 (von Willebrand factor A domain containing 5B2)
